Organism: Homo sapiens
Source: Human Phenotype Ontology gene annotations

Genes with this phenotype in their diseases (4):
- FUZ (fuzzy planar cell polarity protein): neural tube defects, susceptibility to (OMIM:182940)
- TBXT (T-box transcription factor T): neural tube defects, susceptibility to (OMIM:182940)
- VANGL1 (VANGL planar cell polarity protein 1): neural tube defects, susceptibility to (OMIM:182940)
- VANGL2 (VANGL planar cell polarity protein 2): neural tube defects, susceptibility to (OMIM:182940)

Phenotype: Asymmetry of spinal facet joints
Identifier: HP:0008482
Parent terms: is a Abnormality of spinal facet joint
